microRNA set: MBIP
Species: Homo sapiens
Database: miEAA, miRTarBase mature

microRNAs (2):
- hsa-miR-100-5p
- hsa-miR-26b-5p
